# X-linked exudative vitreoretinopathy 2

Organism: Xenopus tropicalis
Source: Alliance of Genome Resources disease annotations
Evidence codes: IEA electronic annotation

An exudative vitreoretinopathy that has material basis in mutation in NDP on chromosome Xp11.3.

Associated genes (1):
- ndp (norrin cystine knot growth factor NDP): implicated via orthology, IEA based on NDP (Hsa)

Identifier: DOID:0111413
Synonyms: EVR2; EVRX; familial exudative vitreoretinopathy, 2; familial exudative vitreoretinopathy, X-linked recessive; FEVRX; FEVR, X-Linked
Parent terms: is a exudative vitreoretinopathy; is a X-linked monogenic disease
